GO term: mRNA editing complex
Species: Homo sapiens
Database: Gene Ontology annotations
Description: A protein complex that posttranscriptionally catalyzes insertion, deletion or substitution of nucleotides at multiple sites within nascent mRNA transcripts to produce mature mRNAs in eukaryotes.
Identifier: GO:0045293
Synonyms: editosome
Parent terms: is a catalytic complex
Child terms with annotated genes: apolipoprotein B mRNA editing enzyme complex (6)
Aspect: cellular component
Evidence codes: NAS non-traceable author statement

Genes annotated directly (4):
- SYNCRIP (synaptotagmin binding cytoplasmic RNA interacting protein): part of, NAS PMID:11134005
- APOBEC1 (apolipoprotein B mRNA editing enzyme catalytic subunit 1): part of, NAS PMID:11134005
- HNRNPAB (heterogeneous nuclear ribonucleoprotein A/B): part of, NAS PMID:11134005
- A1CF (APOBEC1 complementation factor): part of, NAS PMID:11134005

Further genes annotated to more specific terms (4):
APOBEC3F, RBM47, APOBEC3G, RBM46
